Organism: Homo sapiens
Source: miEAA, GO Annotations indirect mature

microRNAs (2):
- hsa-miR-146a-5p
- hsa-miR-196a-5p

microRNA set: positive regulation of oligodendrocyte progenitor proliferation (GO:0070447)
